Organism: Drosophila melanogaster
Source: FlyBase phenotype annotations (phenotypic class, or the anatomical structure affected)

Genes whose perturbation gives this phenotype (3):
- garz (gartenzwerg): garz<Δ137> (embryonic stage) PMID:22302994
- GPHR (Golgi pH Regulator): GPHR<k34> PMID:24357227
- scat (scattered): scat<1> (larval stage) PMID:32747448

Phenotype: cis-Golgi network
